Organism: Aspergillus nidulans FGSC A4
Source: Gene Ontology annotations
Aspect: molecular function
Evidence codes: IEA electronic annotation

Genes annotated directly (1):
- ANIA_06645: enables, IEA

GO term: 8-amino-7-oxononanoate synthase activity
Catalysis of the reaction: L-alanine + H+ + pimelyl-CoA = 8-amino-7-oxononanoate + CO2 + CoA.
Identifier: GO:0008710
Parent terms: is a acyltransferase activity, transferring groups other than amino-acyl groups
